# retinitis pigmentosa 78

Organism: Drosophila melanogaster
Source: Alliance of Genome Resources disease annotations
Evidence codes: IEA electronic annotation

A retinitis pigmentosa characterized by central visual disturbance, visual field defects, and nyctalopia that has material basis in homozygous or compound heterozygous mutation in the ARHGEF18 gene on chromosome 19p13.

Associated genes (1):
- cyst (cysts): implicated via orthology, IEA based on ARHGEF18 (Hsa)

Identifier: DOID:0061113
Synonyms: RP78
Parent terms: is a autosomal recessive disease; is a retinitis pigmentosa
